Organism: Homo sapiens
Source: Enrichr library Rummagene signatures
Set type: gene sets mined from supplementary tables of open-access papers
Resource: https://rummagene.com/

Labelled up (205):
UBB, SMAD7, SERPINE2, IFNG, SMARCA4, LIMK1, TCF7L2, BTRC, COL4A2, DOCK1, PFN1, RELA, SNAI2, MAP2, MEF2C, RGS7, POU5F1, PRKCA, SOX15, SOX3, IL6ST, LAT, PLAT, PPP2R2C, KCNIP3,
DLG2, PPP2CB, JAK1, BRAF, SYK, IKBKB, TRAF6, CALM3, STX1A, AKT1, BMPR2, GNA13, MEP1B, SNAP25, JUN, PZP, ARHGAP26, CALM2, PRKACA, MET, ZIC2, MAP3K11, SRC, HES1, JAK2,
NCK2, EGFR, MEF2D, RNF111, PPP3CB, CBL, GNAS, GRIN2A, PRKCG, IBSP, CDC42, NANOGP1, HAND2, FGFR2, ITGB3, MAP2K3, NOS1, NRP1, ARHGEF7, CALM1, DIAPH1, CAMKK1, FABP4, GATA2, GNA11,
HIF1A, KCNMA1, CSF1R, PRKCD, TGFB1I1, REST, PPP3CC, BIRC8, RPS6KA3, MAP3K1, PRKCZ, FYN, OSM, RGS11, NANOGP8, SOX17, DRD2, RHOA, EPHB6, PTK2, GRIA1, OPRM1, TYK2, DOK1, STAT5A,
WASL, CCR5, APAF1, DVL1, EPHB3, VLDLR, CYCS, MAPK1, ADRB2, DNM1, ID1, PIK3R1, HSPD1, DLG4, TRPC5, WAS, NHERF1, DAB1, PPP2CA, SP1, EPHA7, ITGB1, FBXW11, GRIN2D, GRIN1,
NFKB1, TNNI3, GRIA2, CDK5R1, CAMK2B, SHANK1, ARHGEF25, PSEN1, FOS, RPS6KA2, TEK, BTC, NCAM1, IL6R, CDK5, AKT3, STAT5B, NTRK1, MMP1, AKAP13, CASP3, IL6, GRK2, CDH2, CCND3,
HAND1, MEF2A, KLK1, GRIN2B, PFN2, ACTN2, MAP3K10, CAMK2A, MAPK3, CTNNB1, GNAI1, AKT2, MAP2K6, KDR, CACNA1B, XIAP, NFKBIA, DVL1P1, EPHA4, RPS6KA1, PARD6A, PPP2R5C, ITGA6, HDAC9, STAT3,
GRB2, SMAD2, MYCN, ID3, PRKACB, TRPC6, PPP3CA, RIMS2, SMAD1, SDC4, HDAC1, GRM1, ITGAV, NANOG, CACNA1C, NEUROD1, POU5F1B, PCLO, NGFR, ARAF, CREB1, VTN, SP3, CACNA1D, ABL1,
CTF1, YWHAB, NCOR1, MARCKS, BCR

Gene list: PMC4149353-pone.0102909.s007.xlsx-Cortex PD UP-Unnamed 1
Study: PMC4149353
